pyrimidine ribonucleoside biosynthetic process (GO:0046132)
Caenorhabditis elegans, WormEnrichr library GO Biological Process AutoRIF Predicted zscore

Set type: genes predicted for the term from their co-expression with genes already linked to it

Genes (200):
aap-1, alg-5, apc-1, apc-17, aspm-1, athp-2, atl-1, atm-1, B0001.7, B0511.12, bath-11, bath-14, bath-34, bath-45, bath-7, bltp-2, brf-1, btf-1, C09D4.4, C17G10.1, C18H2.2, C28A5.1, C28H8.3, C30G12.6, catp-6,
catp-8, ced-5, ced-7, citk-2, cku-70, clp-2, coh-4, cpna-3, crml-1, ctf-18, cua-1, cyk-3, daf-15, dars-2, dcaf-1, dcr-1, ddb-1, ddx-19, depd-5, dgk-4, dhc-1, dis-3, dom-3, drh-3, duo-2,
duo-3, eri-1, F25G6.9, F26G1.1, F45F2.10, F46F11.1, F52C6.3, F54B3.1, F55A11.4, F55A12.5, F55A3.6, F55A3.7, fbxa-117, fbxa-129, fbxa-193, fbxa-203, fbxa-206, fzo-1, gcn-2, gldr-2, glp-1, gon-4, heri-1, him-1, him-17,
hira-1, hrpk-2, htp-3, ints-1, ints-2, K05C4.5, K06B9.4, K10C3.5, kin-18, lars-1, let-363, let-716, lex-1, M05D6.2, M116.5, M162.9, mes-3, met-2, mip-2, morc-1, mre-11, msh-2, msh-5, msh-6, mtk-1,
mtm-1, mtr-4, mut-7, nfi-1, nol-10, nol-9, npp-10, npp-12, npp-15, npp-21, npp-3, npp-6, parg-1, patr-1, pdtf-1, phka-1, pigg-1, pink-1, pole-1, polq-1, ppw-2, prp-8, psme-4, puf-12, R02F2.7,
R05D3.12, R119.1, R11D1.1, rad-50, rcq-5, rde-1, rgr-1, rig-4, rmh-1, rod-1, rpb-2, rpc-1, rpoa-2, rrf-3, rtel-1, sec-5, sec-8, set-24, set-5, sin-3, sinh-1, slfl-3, smc-6, smgl-1, snpc-4,
supr-1, sur-2, T10B11.8, T11G6.5, T14B4.1, T16G12.6, T24B8.7, T26A5.2, T26A5.6, T28A8.6, tag-151, tnsl-1, toe-1, tra-2, trcs-2, trr-1, ttc-17, ubr-1, ubr-4, ubr-5, usp-46, usp28, utp-20, vars-1, vps-13D,
vps-16, vps-18, vps-8, W05H9.2, wrn-1, wshc-5, xpo-3, Y110A7A.9, Y119C1A.1, Y35H6.3, Y45F10D.7, Y54E10A.11, Y57A10A.1, Y69A2AR.16, Y79H2A.4, ythc-2, zim-3, ZK1236.1, ZK524.4, ZK688.5, ZK973.1, znfx-1, ztf-1, ztf-8, zyg-9
